Set: Endothelial cell:Embryo
Species: Homo sapiens
Database: Enrichr library CellMarker Augmented 2021
Set type: marker genes of a cell type
Resource: http://biocc.hrbmu.edu.cn/CellMarker/

Genes (97):
SIRPB2, ADCY4, FGR, TYROBP, LYZ, CLEC14A, HK3, FCGR3A, TIE1, CYBB, ACVRL1, VWF, MNDA, ARHGEF15, CD36, GPR34, IRAK3, CDH5, F13A1, HBB, TNFRSF1B, CSF1R, ESAM, LCP2, GJA4,
LAPTM5, FOLR2, RNASE1, ZNF366, MPEG1, SIGLEC1, HCLS1, CD14, FGL2, P2RY13, RAMP3, HCK, CD93, AIF1, CLEC9A, MS4A7, FCGR2B, RNASE6, SPI1, ADORA3, STAB1, PECAM1, MRC1, CSF3R, GIMAP1,
SELP, WDFY4, GIMAP7, C1QA, CD163, FPR3, SHE, TLR4, LILRB2, ITGAX, MMRN1, MS4A6A, FCGR2C, FCGR2A, SCARF1, CFLAR, LILRB5, CSF2RB, MS4A4A, SIGLEC9, ABI3, C1QB, CLEC10A, GIMAP5, LYVE1,
TFEC, SLA, MYCT1, FCER1G, VSIG4, NOTCH4, CMKLR1, HLA-DPA1, PLVAP, GIMAP4, C3AR1, C1QC, CLEC1A, MS4A14, GIMAP6, PCDH12, EMCN, CD34, HLA-DRA, GIMAP8, CLDN5, ITGAM
